# positive regulation of release of sequestered calcium ion into cytosol

Organism: Canis lupus familiaris
Source: Gene Ontology annotations
Aspect: biological process
Evidence codes: IBA biological aspect of ancestor; IEA electronic annotation; ISS sequence or structural similarity

Any process that activates or increases the frequency, rate or extent of the release into the cytosolic compartment of calcium ions sequestered in the endoplasmic reticulum or mitochondria.

Genes annotated directly (4):
- CASQ1 (calsequestrin 1): involved in, ISS
- CXCL10 (C-X-C motif chemokine ligand 10): involved in, ISS; IEA
- CXCR3 (C-X-C motif chemokine receptor 3): involved in, ISS
- NPSR1 (neuropeptide S receptor 1): involved in, IBA; IEA

Genes annotated directly: involved in, IEA (11):
- CD19 (CD19 molecule)
- CXCL11 (C-X-C motif chemokine ligand 11)
- DRD1 (dopamine receptor D1)
- F2 (coagulation factor II, thrombin)
- F2R (coagulation factor II thrombin receptor)
- F2RL3 (F2R like thrombin or trypsin receptor 3)
- GPER1 (G protein-coupled estrogen receptor 1)
- PDPK1 (3-phosphoinositide dependent protein kinase 1)
- PLCG1 (phospholipase C gamma 1)
- SNCA (synuclein alpha)
- SRI (sorcin)

Identifier: GO:0051281
Synonyms: positive regulation of cytosolic release of sequestered calcium ion (Ca2+); positive regulation of cytosolic release of stored calcium ion (Ca2+); positive regulation of release of stored calcium ion (Ca2+) into cytosol; up regulation of release of sequestered calcium ion into cytosol; up-regulation of release of sequestered calcium ion into cytosol; upregulation of release of sequestered calcium ion into cytosol
Parent terms: is a regulation of release of sequestered calcium ion into cytosol; is a positive regulation of calcium ion transmembrane transport
Regulates: positively regulates release of sequestered calcium ion into cytosol
